ZNF365
Homo sapiens, Enrichr library Enrichr Submissions TF-Gene Coocurrence

Set type: genes that most often occur with a transcription factor in gene lists submitted by users
Resource: http://amp.pharm.mssm.edu/Enrichr

Genes (299):
NT5E, ANGPTL4, LIMCH1, CDH2, PLXDC2, PCDHB16, SPOCK1, LPAR1, FGFR1, FLNC, CDC42EP3, RASGRP1, FOXO1, TGFBR3, NAV3, SERTAD4, ENC1, VCAN, PLCB1, CAMK1D, CCN3, SYTL2, NUPR1, ENPP2, DIO2,
TRAF3, PFKFB3, LYPD1, CCN2, RCAN2, PKIA, BDNF, FLRT2, SERPINE2, RETREG1, CREB5, SORL1, FHOD3, SPP1, STMN2, RGS4, COL5A1, MEF2C, MAN1A1, DNM3, NFIA, PRKACB, PRDM1, KLF6, TNFAIP3,
TPPP, INHBA, HOOK2, PMEPA1, ALDH1A3, NCOA3, PPP2R2B, DPP4, OSER1, DPYSL2, HOOK1, SNCA, OPCML, TSPAN2, SYT1, NFIL3, HDAC9, PTP4A3, ADCY1, PDE4D, CAMK2N1, TGM2, ACTA2, PRG2, TXNIP,
HOPX, INA, LAMC2, TIMP3, RORA, EPHX1, CACNA2D3, LTBP1, KCNMA1, CCL2, DKK3, HLF, CD44, TSPAN5, MICAL2, HHAT, CSTB, TNC, PLPPR4, CXCL10, SMAD7, NREP, MAP2, PPP1R3C, ACTN1,
ALCAM, NGEF, AMIGO2, PLOD2, MAP1B, MRTFA, B3GNT2, COL4A1, LMNA, CDH13, GAS7, BACH2, EFNA5, DUSP6, GRIN2A, PLXNA2, PTPRN2, ETV1, TENM4, EFEMP1, ADAM12, PSD3, ERC2, CADPS2, NRXN3,
KALRN, NUAK1, SGK1, NTM, VCL, DLG2, PTGER4, ZCCHC24, SV2B, SCN2A, ARL4C, NNMT, CHN1, HBEGF, EEF1A2, PTHLH, CDK14, CCND1, ITPR1, IER3, NMNAT2, PXDN, XYLT1, NTRK2, BMPER,
VSIG2, RGCC, SERPINE1, LIF, PRUNE2, CHEK2, AURKB, NRCAM, SCG5, FN1, PAPPA, EGR3, EGR2, EGR1, MAP3K8, GADD45B, BHLHE41, PRSS23, CLSTN2, TGFBI, IGFBP3, CDKN1A, CAVIN1, PTGS2, PDE5A,
BHLHE40, DUSP5, PCDH7, DOCK10, PGM2L1, ATP1B1, PCDH9, PTPRE, CAMTA1, THBS1, CCND2, CPA4, CACNA1A, SORBS2, ABCA1, PALLD, NBEA, TCF4, ENO2, LONRF2, SORBS1, NRG1, CEBPB, STAT1, NCALD,
HTRA1, SEMA5A, CNTNAP2, DDR2, PRKCB, TMEM158, ROR1, NRP1, PLPP3, CXCL8, MATN2, TUFT1, ARID5B, MGLL, DKK1, NPTX1, PAM, SERPINI1, FGF1, CADM1, FYN, SERPINB8, SCG2, SOX9, STAT4,
IGFBP5, SLC8A1, NEXN, SEMA3A, NELL2, TRIB1, LOXL2, PRICKLE2, FHL2, PRXL2A, CXCL2, ARHGEF3, ITPKA, ADAMTS1, ADM, SYT11, VAV3, DDAH1, ATXN1, TGFB2, GAP43, DUSP4, EDN1, ERRFI1, SYNE1,
EMP1, KIF5C, RPS6KA2, FOS, MLF2, SMIM29, SNAP25, SEMA3C, ETV5, PKN1, PRNP, SMAD3, PHACTR2, NEDD4L, PLK2, PNMA2, TPM1, PIK3R1, CAV1, RUNX1, JAZF1, RGS2, PLAU, SPRY4, AK5,
GLS, TINAGL1, DLC1, F3, ZMIZ1, NAV2, NR4A2, CRIM1, ABLIM1, ANK3, NEGR1, EPHA4, DUSP1, ICAM1, TRIM9, DCLK1, DDIT4, GEM, INPP4B, SOX4, POLR1G, ADAM19, PHLDA1, GPX3
